GO term: neuron cell-cell adhesion
Species: Caenorhabditis elegans
Database: Gene Ontology annotations
Description: The attachment of a neuron to another cell via adhesion molecules.
Identifier: GO:0007158
Synonyms: neuron adhesion; neuronal cell adhesion
Parent terms: is a cell-cell adhesion
Aspect: biological process
Evidence codes: IBA biological aspect of ancestor

Genes annotated directly (1):
- nlg-1 (Carboxylesterase type B domain-containing protein;Neuroligin-1): involved in, IBA
